Set: mep-1
Species: Caenorhabditis elegans
Database: WormEnrichr library PPI Hubs BioGRID 2018
Set type: interaction partners of the named gene

Genes (11):
lin-1, lin-2, smo-1, hda-1, mog-1, let-418, pie-1, mep-1, mog-5, egl-27, mog-4
